GO term: cellular response to antibiotic
Species: Xenopus tropicalis
Database: Gene Ontology annotations
Description: Any process that results in a change in state or activity of a cell (in terms of movement, secretion, enzyme production, gene expression, etc.) as a result of an antibiotic stimulus. An antibiotic is a chemical substance produced by a microorganism which has the capacity to inhibit the growth of or to kill other microorganisms.
Identifier: GO:0071236
Parent terms: is a response to antibiotic; is a cellular response to chemical stimulus
Aspect: biological process
Evidence codes: ISS sequence or structural similarity

Genes annotated directly (1):
- crip1 (cysteine-rich protein 1 (intestinal)): acts upstream of or within, ISS
